ascaroside metabolic process (GO:1904069)
Caenorhabditis elegans, WormEnrichr library GO Biological Process AutoRIF

Set type: genes linked to the term through PubMed papers that mention both

Genes (22):
- daf-16 (Forkhead box protein O)
- acox-1.1 (Acyl-coenzyme A oxidase acox-1.1)
- dhs-28 (Ketoreductase domain-containing protein)
- acs-7 (Acyl-CoA synthetase 7)
- maco-1 (Macoilin)
- daf-38 (G-protein coupled receptor daf-38)
- daf-22 (Non-specific lipid-transfer protein-like 2)
- srg-36 (Serpentine receptor class gamma)
- daf-2 (Insulin-like receptor subunit beta;Protein kinase domain-containing protein;receptor protein-tyrosine kinase)
- gpa-3 (Guanine nucleotide-binding protein alpha-3 subunit)
- acaa-2 (3-ketoacyl-CoA thiolase, mitochondrial)
- xbp-1 (X-box-binding protein 1)
- maoc-1 (MaoC-like domain-containing protein)
- qui-1 (Protein qui-1)
- srx-43 (Serpentine receptor class X-43)
- F46C5.9 (WD_REPEATS_REGION domain-containing protein)
- srg-37 (Serpentine receptor class gamma)
- daf-37 (G-protein coupled receptor daf-37)
- daf-8 (Smad protein daf-8)
- sir-2.1 (NAD-dependent protein deacetylase sir-2.1)
- glc-1 (Glutamate-gated chloride channel alpha)
- daf-7 (Dauer larva development regulatory growth factor daf-7)
